Organism: Mus musculus
Source: miEAA, GO Annotations indirect mature

microRNAs (203):
mmu-miR-105, mmu-miR-10a-5p, mmu-miR-10b-5p, mmu-miR-1187, mmu-miR-1190, mmu-miR-1192, mmu-miR-1194, mmu-miR-1198-5p, mmu-miR-1199-5p, mmu-miR-122-5p, mmu-miR-124-3p, mmu-miR-125b-1-3p, mmu-miR-129-1-3p, mmu-miR-129-2-3p, mmu-miR-137-3p, mmu-miR-142a-3p, mmu-miR-149-5p, mmu-miR-150-5p, mmu-miR-153-3p, mmu-miR-15a-5p, mmu-miR-15b-5p, mmu-miR-16-5p, mmu-miR-181a-5p, mmu-miR-183-5p, mmu-miR-185-5p,
mmu-miR-186-5p, mmu-miR-188-5p, mmu-miR-1896, mmu-miR-1897-5p, mmu-miR-1906, mmu-miR-1907, mmu-miR-1912-3p, mmu-miR-1933-3p, mmu-miR-1942, mmu-miR-1952, mmu-miR-195a-5p, mmu-miR-1968-5p, mmu-miR-1971, mmu-miR-1981-5p, mmu-miR-19a-3p, mmu-miR-19b-3p, mmu-miR-1a-3p, mmu-miR-1b-5p, mmu-miR-200a-3p, mmu-miR-200b-3p, mmu-miR-201-5p, mmu-miR-204-5p, mmu-miR-205-5p, mmu-miR-206-3p, mmu-miR-208a-5p,
mmu-miR-211-5p, mmu-miR-212-3p, mmu-miR-2136, mmu-miR-214-3p, mmu-miR-216a-5p, mmu-miR-216b-5p, mmu-miR-218-5p, mmu-miR-219a-5p, mmu-miR-222-3p, mmu-miR-223-3p, mmu-miR-24-3p, mmu-miR-26a-5p, mmu-miR-27a-3p, mmu-miR-27b-3p, mmu-miR-290a-5p, mmu-miR-291a-3p, mmu-miR-292a-5p, mmu-miR-294-3p, mmu-miR-295-3p, mmu-miR-297a-5p, mmu-miR-297b-3p, mmu-miR-297b-5p, mmu-miR-297c-5p, mmu-miR-298-5p, mmu-miR-29a-3p,
mmu-miR-301b-3p, mmu-miR-302a-3p, mmu-miR-302b-3p, mmu-miR-302d-3p, mmu-miR-3062-5p, mmu-miR-3064-5p, mmu-miR-3065-5p, mmu-miR-3066-5p, mmu-miR-3071-5p, mmu-miR-3074-2-3p, mmu-miR-3082-5p, mmu-miR-3083-5p, mmu-miR-3085-3p, mmu-miR-3086-5p, mmu-miR-3094-5p, mmu-miR-3097-3p, mmu-miR-30e-5p, mmu-miR-3102-3p, mmu-miR-3110-5p, mmu-miR-320-3p, mmu-miR-322-5p, mmu-miR-324-3p, mmu-miR-325-3p, mmu-miR-329-3p, mmu-miR-335-3p,
mmu-miR-339-3p, mmu-miR-339-5p, mmu-miR-340-5p, mmu-miR-342-3p, mmu-miR-343, mmu-miR-344d-3p, mmu-miR-344e-3p, mmu-miR-3473a, mmu-miR-3473b, mmu-miR-3473c, mmu-miR-3473d, mmu-miR-350-3p, mmu-miR-362-3p, mmu-miR-362-5p, mmu-miR-363-5p, mmu-miR-375-3p, mmu-miR-377-3p, mmu-miR-410-3p, mmu-miR-425-5p, mmu-miR-431-5p, mmu-miR-434-3p, mmu-miR-453, mmu-miR-465a-3p, mmu-miR-465b-3p, mmu-miR-465c-3p,
mmu-miR-466a-3p, mmu-miR-466a-5p, mmu-miR-466b-3p, mmu-miR-466b-5p, mmu-miR-466c-3p, mmu-miR-466c-5p, mmu-miR-466d-3p, mmu-miR-466d-5p, mmu-miR-466e-3p, mmu-miR-466e-5p, mmu-miR-466f-3p, mmu-miR-466g, mmu-miR-466h-5p, mmu-miR-466i-3p, mmu-miR-466i-5p, mmu-miR-466j, mmu-miR-466k, mmu-miR-466l-3p, mmu-miR-466l-5p, mmu-miR-466m-3p, mmu-miR-466m-5p, mmu-miR-466n-3p, mmu-miR-466n-5p, mmu-miR-466o-3p, mmu-miR-466o-5p,
mmu-miR-466p-3p, mmu-miR-466p-5p, mmu-miR-466q, mmu-miR-467f, mmu-miR-467g, mmu-miR-495-3p, mmu-miR-496a-3p, mmu-miR-497a-5p, mmu-miR-509-5p, mmu-miR-5098, mmu-miR-5101, mmu-miR-5104, mmu-miR-511-3p, mmu-miR-5119, mmu-miR-5125, mmu-miR-5127, mmu-miR-541-5p, mmu-miR-544-5p, mmu-miR-590-3p, mmu-miR-592-5p, mmu-miR-669a-5p, mmu-miR-669b-5p, mmu-miR-669c-3p, mmu-miR-669e-5p, mmu-miR-669f-3p,
mmu-miR-669f-5p, mmu-miR-669l-5p, mmu-miR-669m-3p, mmu-miR-669m-5p, mmu-miR-669n, mmu-miR-669p-5p, mmu-miR-673-5p, mmu-miR-674-5p, mmu-miR-677-5p, mmu-miR-703, mmu-miR-706, mmu-miR-709, mmu-miR-712-5p, mmu-miR-717, mmu-miR-741-3p, mmu-miR-743a-3p, mmu-miR-743b-3p, mmu-miR-758-3p, mmu-miR-761, mmu-miR-764-5p, mmu-miR-7b-5p, mmu-miR-802-5p, mmu-miR-874-3p, mmu-miR-876-5p, mmu-miR-881-3p,
mmu-miR-882, mmu-miR-883a-5p, mmu-miR-9-5p

microRNA set: positive regulation of cytosolic calcium ion concentration (GO:0007204)
